# rRNA (adenine-N1-)-methyltransferase activity

Organism: Caenorhabditis elegans
Source: Gene Ontology annotations
Aspect: molecular function
Evidence codes: IBA biological aspect of ancestor

Catalysis of the reaction: S-adenosyl-L-methionine + adenine(645) in 25S rRNA = S-adenosyl-L-homocysteine + N(1)-methyladenine(645) in 25S rRNA.

Genes annotated directly (1):
- rrp-8 (Ribosomal RNA-processing protein 8): enables, IBA

Identifier: GO:0106142
Parent terms: is a rRNA (adenine) methyltransferase activity
